Disease: autosomal recessive intellectual developmental disorder 56
Species: Mus musculus
Database: Alliance of Genome Resources disease annotations
Description: An autosomal recessive intellectual developmental disorder that has material basis in homozygous mutation in the ZC3H14 gene on chromosome 14q31.
Identifier: DOID:0081217
Synonyms: INTELLECTUAL DISABILITY, AUTOSOMAL RECESSIVE 56; Mental Retardation, Autosomal Recessive 56; MRT56; ZC3H14-RELATED CONDITION
Parent terms: is a autosomal recessive intellectual developmental disorder
Evidence codes: IEA electronic annotation

Associated genes (1):
- Zc3h14 (zinc finger CCCH type containing 14): implicated via orthology, IEA based on Nab2 (Dme), ZC3H14 (Hsa)
